Kinase: MKNK1 (MAPK interacting serine/threonine kinase 1)
Organism: Homo sapiens
Source: KEA3, HIPPIE library
Content: binding partners from HIPPIE

Interacting proteins (44):
- RNASEH2B (ribonuclease H2 subunit B)
- EIF4E2 (eukaryotic translation initiation factor 4E family member 2)
- HIPK2 (homeodomain interacting protein kinase 2)
- ID1 (inhibitor of DNA binding 1)
- PAK2 (p21 (RAC1) activated kinase 2)
- KIF1C (kinesin family member 1C)
- EIF4G1 (eukaryotic translation initiation factor 4 gamma 1)
- FANCA (FA complementation group A)
- MKNK1 (MAPK interacting serine/threonine kinase 1)
- MYH13 (myosin heavy chain 13)
- MOV10 (Mov10 RNA helicase)
- MAPK3 (mitogen-activated protein kinase 3)
- TRIM25 (tripartite motif containing 25)
- PHAX (phosphorylated adaptor for RNA export)
- DDAH2 (DDAH family member 2, ADMA-independent)
- EIF4E (eukaryotic translation initiation factor 4E)
- EIF4G2 (eukaryotic translation initiation factor 4 gamma 2)
- CREBBP (CREB binding lysine acetyltransferase)
- KIF18A (kinesin family member 18A)
- EGLN3 (egl-9 family hypoxia inducible factor 3)
- SPRY2 (sprouty RTK signaling antagonist 2)
- UBE2D1 (ubiquitin conjugating enzyme E2 D1)
- PLA2G4A (phospholipase A2 group IVA)
- MAPK1 (mitogen-activated protein kinase 1)
- ATXN3 (ataxin 3)
- PARD6B (par-6 family cell polarity regulator beta)
- XPO1 (exportin 1)
- HGS (hepatocyte growth factor-regulated tyrosine kinase substrate)
- APP (amyloid beta precursor protein)
- HSP90AB1 (heat shock protein 90 alpha family class B member 1)
- MBP (myelin basic protein)
- PPIA (peptidylprolyl isomerase A)
- LLGL2 (LLGL scribble cell polarity complex component 2)
- PRKDC (protein kinase, DNA-activated, catalytic subunit)
- RCN3 (reticulocalbin 3)
- PPP2CA (protein phosphatase 2 catalytic subunit alpha)
- DNAJC7 (DnaJ heat shock protein family (Hsp40) member C7)
- BOD1L1 (biorientation of chromosomes in cell division 1 like 1)
- MAPK14 (mitogen-activated protein kinase 14)
- RAB5A (RAB5A, member RAS oncogene family)
- TNIP2 (TNFAIP3 interacting protein 2)
- PDK1 (pyruvate dehydrogenase kinase 1)
- EIF4G3 (eukaryotic translation initiation factor 4 gamma 3)
- MAPK11 (mitogen-activated protein kinase 11)
